Organism: Homo sapiens
Source: miEAA, NPInter precursor

microRNAs (8):
- hsa-mir-107
- hsa-mir-148a
- hsa-mir-148b
- hsa-mir-191
- hsa-mir-24-1
- hsa-mir-29c
- hsa-mir-320a
- hsa-mir-6838

microRNA set: DUS1L
